ZNF609 (zinc finger protein 609)
Homo sapiens, ChEA3 tissue library, fibroblast

Content: genes co-expressed with the factor in samples of this tissue

Co-expressed genes (300):
CHD8 TCF20 UBR5 MTOR KIF1B BRSK1 GTPBP1 SCAMP5 ROBO1 KIF5C FAT3 ADGRL1 SPTBN1 XPR1 CLASP2 HECTD4 LRBA BIRC6 NSD1 KDM5B TTBK1 HERC1 ANKRD17 KIF1A GOLGA2P7
SMCR8 SPTAN1 SEPTIN3 DUSP8 CHD4 UBR4 DCLK1 PEG10 DICER1 EP300 WDFY3 MAP3K10 HUWE1 DTX3 GTF3C1 SLC23A2 CLASP1 SBF2 FOXK1 DOCK3 NRXN2 DUSP26 ALMS1 CELF1 RANBP2
KDM5C AFF4 ADGRB3 KMT2A KIDINS220 MED13 NCAM2 LMTK3 LMTK2 CRY2 ADGRB2 CSRNP3 UTRN PCDHAC1 MATR3 R3HDM2P1 CYFIP2 GPRIN3 DDX17 SBF1 RIMBP2 COL25A1 STRN SCAF8 SNAP25
NBEA HIVEP2 NCOA1 DLX1 PHF3 CHST11 CNTN1 BLTP1 PRRC2B YBX1 RARB RALGAPB MTCL3 DYNC1H1 NAP1L2 ATP8A1 AMBRA1 TAOK1 ITPR1 APC VPS13D LRP1B FAM131B SNAP91 PUM1
PITPNM1 KRTAP5-2 NELL2 PPM1L WAC FAM171A2 PODXL2 BRINP1 CPNE4 CLCN4 GRM5 GRIA2 TRIM9 DLX2 MYT1L DDX24 HTT AC012078.2 PIK3R1 NRSN1 ADAM22 ATRNL1 YWHAG ATXN1L FBXL19
CAMK4 ADCY1 RRAGD SLC8A3 SLC4A10 BCL2L1 ZDBF2 BMF SUGP2 SYT1 GRK3 USP32 PRPF8 DLG4 CDK12 SFPQ AKAP8L REPS1 KBTBD11 PIP4K2B STRN4 DDX6 THSD7A MGA CLTC
KDM1A POLR1A ASTN1 CEP85L ITM2A PCSK1N FAM168A TRIL FOXO6 RLF CA11 TMOD2 IGF1 UBQLN1 AEN ZNF532 SIK3 LRRC4B ASH1L SCRT1 CNOT1 ZZEF1 OGDHL BRINP2 CHD6
CERS6 NCAM1 ANK2 RALGAPA1 SYNE1 ASPNAT SLAIN1 CALM3 ARFGEF1 ZNF776 DLG2 CCNL2P1 BRAF AREL1 NUFIP2 CDR1 SUSD4 NUP98 EFNA3 CACNA1I TET2 EGF EXOC4 RMND5A DIP2B
TET3 AFDN GBF1 BCR FOXK2 ZNF646 CACHD1 WNK1 HLF ATF7IP MYCBP2 HIPK1 RNF220 BRD2 BRINP3 CRKL OLFM3 PSD ATF4 BTAF1 YTHDC1 SMARCC2 STMN4 ADAR IRF2BP1
ENHO AP1G1 SF3B1 SECISBP2L TNRC6A FNBP1L ARHGAP32 WDR82 TMEM132B THRA HECTD1 IGFBP2 KMT2C PRSS12 LAPTM4B MFN2 RYR2 AVL9 HOMER1 GDF11 ARHGEF12 RLIM SLC22A17 SCRN1 AP3D1
FKBP8 GPC5 ZNF608 FBXL21P APBB1 FEM1B ZBTB37 KIF21A HS6ST3 GIGYF2 TCEAL2 PCNX1 RORA CDS1 ZBTB4 ASCL5 EHMT2 BRSK2 MAPK8IP1 DOT1L FAT1 PCLO FBXO41 RABEP1 RUFY3
TNKS ABCD2 RC3H2 RBM12 TRAPPC10 BCL9 PRKDC CEP350 PTPRS FOXN3 HCFC1 CDC42BPB ZFAT SNN AKAP11 CELSR3 KMT2D ARF3 SPG11 PPP2R2B GSR ARHGEF11 SMG1 ZDHHC11B USP9X
